# AGAT deficiency

Organism: Homo sapiens
Source: Rat Genome Database disease ontology annotations
Evidence codes: EXP inferred from experiment; IAGP association of genotype and phenotype

An amino acid metabolic disorder that has material basis in a mutation in the GATM gene resulting in deficiency of arginine:glycine amidinotransferase which then limits creatine synthesis.

Genes annotated directly (1):
- GATM (glycine amidinotransferase): EXP from CTD; IAGP from ClinVar; IAGP from OMIM; 9 more

Identifier: DOID:0050712
Synonyms: arginine:glycine amidinotransferase deficiency; CCDS3; cerebral creatine deficiency syndrome 3; creatine deficiency syndrome due to AGAT deficiency; GATM deficiency; L-Arginine:Glycine Aminidotransferase Deficiency
Parent terms: is a autosomal recessive disease; is a cerebral creatine deficiency syndrome; is a intellectual disability; is a Developmental Disabilities; is a speech disorder
